# maintenance of protein localization in endoplasmic reticulum

Organism: Rattus norvegicus
Source: Gene Ontology annotations
Aspect: biological process
Evidence codes: IDA direct assay; IEA electronic annotation; ISO sequence orthology; ISS sequence or structural similarity

Any process in which a protein is maintained in the endoplasmic reticulum and prevented from moving elsewhere. These include sequestration within the endoplasmic reticulum, protein stabilization to prevent transport elsewhere and the active retrieval of proteins that escape the endoplasmic reticulum.

Genes annotated directly (6):
- Kdelr2 (KDEL endoplasmic reticulum protein retention receptor 2): involved in, ISS; ISO
- Fkrp (fukutin related protein): acts upstream of or within, ISO
- Gja1 (gap junction protein, alpha 1): involved in, IDA PMID:15817491
- Rer1 (retention in endoplasmic reticulum sorting receptor 1): involved in, ISS; ISO
- Hspa5 (heat shock protein family A (Hsp70) member 5): involved in, ISS; ISO
- Frey1 (Frey regulator of sperm-oocyte fusion 1): involved in, IEA; ISO

Further genes annotated to more specific terms (8):
- Grik5 (glutamate ionotropic receptor kainate type subunit 5)
- Os9 (OS9, endoplasmic reticulum lectin)
- LOC120102490 (insulin-induced gene 1 protein-like)
- Insig1 (insulin induced gene 1)
- Insig2 (insulin induced gene 2)
- Erlec1 (endoplasmic reticulum lectin 1)
- Kdelr1 (KDEL endoplasmic reticulum protein retention receptor 1)
- Kdelr3 (KDEL endoplasmic reticulum protein retention receptor 3)

Identifier: GO:0035437
Synonyms: maintenance of protein localisation in endoplasmic reticulum; maintenance of protein localization in ER; maintenance of protein location in endoplasmic reticulum; maintenance of protein location in ER; protein-endoplasmic reticulum retention; protein-ER retention
Parent terms: is a maintenance of protein localization in organelle; part of protein localization to endoplasmic reticulum
Child terms with annotated genes: protein retention in ER lumen (7); SREBP-SCAP complex retention in endoplasmic reticulum (3)
